Organism: Homo sapiens
Source: KEA3, BioGRID 2021 library
Content: binding partners from BioGRID

Interacting proteins (8):
- YWHAQ (tyrosine 3-monooxygenase/tryptophan 5-monooxygenase activation protein theta)
- UBE2V1 (ubiquitin conjugating enzyme E2 V1)
- DUXAP9 (double homeobox A pseudogene 9)
- APP (amyloid beta precursor protein)
- RPL7A (ribosomal protein L7a)
- ANKRD40 (ankyrin repeat domain 40)
- VIRMA (vir like m6A methyltransferase associated)
- SULT1A4 (sulfotransferase family 1A member 4)

Kinase: ULK4 (unc-51 like kinase 4)
